cellular response to acidic pH
Escherichia coli K-12, Gene Ontology annotations

Any process that results in a change in state or activity of a cell (in terms of movement, secretion, enzyme production, gene expression, etc.) as a result of a pH stimulus with pH < 7. pH is a measure of the acidity or basicity of an aqueous solution.

Identifier: GO:0071468
Parent terms: is a response to acidic pH; is a cellular response to pH
Child terms with annotated genes: cellular stress response to acidic pH (9)
Aspect: biological process
Evidence codes: EXP inferred from experiment; IEA electronic annotation; IEP expression pattern; IMP mutant phenotype

Genes annotated directly (19):
- ariR (putative two-component system connector protein AriR): involved in, IEA
- clcB (putative chloride:H(+) antiporter ClcB): acts upstream of or within, EXP PMID:12384697
- drpB (cell division protein DrpB): acts upstream of or within, EXP PMID:37909716
- epmA (EF-P-lysine lysyltransferase): acts upstream of or within, IMP PMID:27826291
- frc (formyl-CoA transferase): acts upstream of or within, IMP PMID:23335415
- hdeA (periplasmic acid stress chaperone HdeA): involved in, IEA
- iraM (anti-adaptor protein IraM): acts upstream of or within, IMP PMID:21193607
- oxc (oxalyl-CoA decarboxylase): acts upstream of or within, IMP PMID:23335415
- speF (inducible ornithine decarboxylase): acts upstream of or within, IEP PMID:1939141
- ybiJ (DUF1471 domain-containing protein YbiJ): acts upstream of or within, IEP PMID:37909716
- ycfJ (PF05433 family protein YcfJ): acts upstream of or within, IEP PMID:37909716
- ycgZ (putative two-component system connector protein YcgZ): acts upstream of or within, EXP PMID:37909716 | involved in, IEA
- ydgU (uncharacterized protein YdgU): acts upstream of or within, EXP PMID:37909716
- yhcN (DUF1471 domain-containing stress-induced protein YhcN): acts upstream of or within, IEP PMID:18302792; IEP PMID:37909716
- yhdV (lipoprotein YhdV): acts upstream of or within, EXP PMID:37909716
- yhiM (inner membrane protein YhiM): acts upstream of or within, IEP PMID:12426343; IMP PMID:22327802
- yjaA (stress response protein): acts upstream of or within, IMP PMID:19919618
- yjcB (uncharacterized protein YjcB): acts upstream of or within, EXP PMID:37909716
- yodD (stress-induced protein): acts upstream of or within, IMP PMID:19919618

Further genes annotated to more specific terms (8):
- dctR (putative DNA-binding transcriptional regulator DctR)
- cadB (lysine:cadaverine antiporter)
- rcsB (DNA-binding transcriptional activator RcsB)
- adiC (arginine:agmatine antiporter)
- clcA (chloride:H(+) antiporter ClcA)
- lfgB (CP4-57 prophage protease)
- gadE (DNA-binding transcriptional activator GadE)
- hdeB (periplasmic acid stress chaperone HdeB)
